Organism: Homo sapiens
Source: Harmonizome dataset CCLE Cell Line Gene CNV Profiles
Set type: cell line
Association: gene-cell line associations by copy number variation of gene across cell lines
Measurement: copy number variation by microarray

High copy number (28):
- SELENOF (selenoprotein F)
- PRAMEF16
- UPK3B (uroplakin 3B)
- PRAMEF14 (PRAME family member 14)
- PRAMEF19 (PRAME family member 19)
- LOC391003
- PRAMEF9 (PRAME family member 9)
- PRAMEF20 (PRAME family member 20)
- PRAMEF15 (PRAME family member 15)
- MORN4 (MORN repeat containing 4)
- HOGA1 (4-hydroxy-2-oxoglutarate aldolase 1)
- USP17L4 (ubiquitin specific peptidase 17 like family member 4)
- CFHR3 (complement factor H related 3)
- ZNF705G (zinc finger protein 705G)
- PTPRN2 (protein tyrosine phosphatase receptor type N2)
- USP17L1 (ubiquitin specific peptidase 17 like family member 1)
- MIR219A2 (microRNA 219a-2)
- URM1 (ubiquitin related modifier 1)
- MIR219B (microRNA 219b)
- CERCAM (cerebral endothelial cell adhesion molecule)
- OR10V1 (olfactory receptor family 10 subfamily V member 1)
- DEFA3 (defensin alpha 3)
- OR2T29 (olfactory receptor family 2 subfamily T member 29)
- DEFA1B (defensin alpha 1B)
- DEFA1 (defensin alpha 1)
- LINC00869 (long independently transcribed non-coding RNA 869)
- H2BC18 (H2B clustered histone 18)
- ATXN2 (ataxin 2)

Low copy number (65):
CDS1, TRIM64B, ZNF385B, DCAF10, CDH18, PUS7, ABLIM1, SOCS2-AS1, SOCS2, MRPL42, MREG, SPATA17, PDZRN4, ACTR3BP2, NUDT4, HLA-DQB1, DNAJC24, UBE2N, WDR45B, NOVA1, SAMD5, EPHA6, LOC643339, FAM138A, SLC15A5,
EEA1, ABLIM2, OSBPL5, RHOU, NRXN1, CERT1, C4orf33, JADE1, HSPA4L, PLK4, SLC25A31, INTU, MFSD8, ABHD18, GLDC, SPATA31A1, ELOVL6, EYA1, ARHGEF35, SEPTIN14P20, MLIP, PGRMC2, PCDH10, UBASH3B, PTPRK,
LARP1B, DUX4L7, CRADD, SCLT1, VIRMA, BNC2, IQSEC3, PABPC4L, MOB2, NAALADL2-AS3, TMEM191C, TAFA1, ZNF185, RPL23AP7, PI4KAP2

Gene list: IGROV1
